Organism: Homo sapiens
Source: Harmonizome dataset GO Biological Process Annotations 2015
Set type: biological process

Genes (16):
- CHMP5 (charged multivesicular body protein 5)
- CHMP1A (charged multivesicular body protein 1A)
- PDCD6IP (programmed cell death 6 interacting protein)
- CEP55 (centrosomal protein 55)
- VPS4A (vacuolar protein sorting 4 homolog A)
- CHMP2B (charged multivesicular body protein 2B)
- CHMP4C (charged multivesicular body protein 4C)
- MITD1 (microtubule interacting and trafficking domain containing 1)
- CHMP4B (charged multivesicular body protein 4B)
- VPS4B (vacuolar protein sorting 4 homolog B)
- CHMP6 (charged multivesicular body protein 6)
- CHMP4A (charged multivesicular body protein 4A)
- CHMP7 (charged multivesicular body protein 7)
- CHMP1B (charged multivesicular body protein 1B)
- KIF20A (kinesin family member 20A)
- CHMP2A (charged multivesicular body protein 2A)

Gene list: cell separation after cytokinesis
Link: http://amigo.geneontology.org/amigo/term/GO:0000920
